# hsa-miR-103b

Organism: Homo sapiens
Source: Enrichr library TargetScan microRNA 2017
Set type: predicted targets of a microRNA
Resource: http://www.targetscan.org/

Genes (1545):
AACS, AAGAB, AAK1, AARS2, ABAT, ABHD13, ABHD2, ABITRAM, ABL2, ABR, ACOX1, ACSS1, ACTC1, ACVR2A, ACVR2B, ACVRL1, ADAM18, ADAM8, ADAMTS15, ADAMTS5, ADAP1, ADCK1, ADCY1, ADCYAP1R1, ADGRA3,
ADGRE2, ADGRG6, ADGRL3, ADH6, ADIPOQ, ADORA3, ADRA1A, ADSS2, AFF4, AGO4, AK2, AK3, AK4, AKAIN1, AKAP19, AKR7L, AKT2, AKT3, ALDH1L2, ALDH5A1, ALDH8A1, ALPK1, ALX4, AMMECR1, AMMECR1L,
AMZ1, ANGPTL7, ANKFY1, ANKIB1, ANKRD13C, ANKRD42, ANKRD44, ANKRD50, ANKS4B, ANO5, ANTXR1, ANTXR2, ANXA1, ANXA6, APBA1, APC, APEH, API5, APOBEC2, AQP2, ARAP2, ARFIP2, ARGLU1, ARHGAP29, ARHGAP31,
ARHGAP42, ARHGAP5, ARHGEF12, ARHGEF39, ARHGEF7, ARID5B, ARSB, ARSJ, ASAP1, ASB5, ASCC3, ASF1A, ASL, ASPH, ASTN2, ATAD2B, ATF7, ATG7, ATL2, ATM, ATP1B2, ATPAF1, ATXN1L, ATXN7L1, ATXN7L2,
BACH2, BBIP1, BCAT1, BDH2, BDNF, BEGAIN, BEND2, BET1, BIRC5, BMI1, BMPR1B, BPHL, BPNT2, BRCA1, BRCC3, BRD8, BRIP1, BRWD1, BTBD9, BTC, BTNL9, C15orf62, C16orf54, C17orf78, C18orf63,
C1orf54, C1orf87, C1QL1, C21orf91, C22orf39, C22orf46P, C2CD4C, C3orf70, C4orf46, C5orf63, C6orf120, C6orf89, C8orf48, C9orf152, CA12, CACNA1B, CACNB4, CACNG8, CACUL1, CACYBP, CADM2, CALB1, CALCOCO2, CALCR, CALN1,
CAMK2A, CAMKMT, CAMTA1, CAP2, CAPN12, CAPN5, CAPN8, CAPZA1, CARD11, CASP14, CASP3, CASP7, CASP8, CASQ2, CATSPERT, CAVIN1, CBL, CBLL1, CBX2, CCDC144NL, CCDC184, CCDC85A, CCDC85C, CCDC93, CCDC9B,
CCL21, CCL25, CCN4, CCNA2, CCND1, CCND2, CCNG1, CCNI2, CCNJ, CCNL2, CCNQP1, CCNT2, CCR6, CD109, CD2AP, CD300LD-AS1, CD59, CD79B, CD83, CD84, CD99L2, CDC14B, CDC20B, CDC25C, CDC42BPA,
CDC42EP3, CDC42EP4, CDC42SE1, CDC50B, CDH3, CDK16, CDK17, CDK3, CDK4, CDK5R1, CDKN1A, CDKN1B, CELF2, CELF3, CENPA, CENPBD1P, CEP170B, CEP68, CERS6, CES4A, CFAP44, CFAP90, CFAP97, CFAP97D1, CFL2,
CFLAR, CHD6, CHN2, CHRNA3, CHUK, CHURC1-FNTB, CILK1, CIPC, CISD2, CISD3, CLCA2, CLCN5, CLCN6, CLDN7, CLEC2D, CLIC5, CLLU1, CLMN, CLN6, CLOCK, CMBL, CMPK2, CMTM4, CNP, CNR1,
CNR2, CNTN2, CNTN3, CNTNAP2, CNTNAP3, CNTNAP3B, CNTNAP4, COBL, COG5, COG6, COL17A1, COL19A1, COL4A4, COL4A6, COL6A5, COMMD3-BMI1, COMMD9, COPS8, CORO2A, COX18, COX7A2L, COXFA4, CPSF2, CREBRF, CRISP3,
CRNKL1, CRY2, CSDC2, CSMD1, CSNK1G3, CSRNP3, CTC1, CTDSP2, CTLA4, CTNND1, CTSC, CTSS, CTSV, CUL1, CUX1, CUX2, CX3CR1, CXCL9, CXorf38, CYB5D1, CYBRD1, CYP1B1, CYP2A6, CYP2A7, CYP4V2,
DACH1, DAPP1, DBN1, DBNL, DBT, DCAF12L1, DCAF16, DCAF17, DCAF7, DCANP1, DCLK1, DCLRE1B, DCN, DCTN5, DCUN1D5, DDA1, DDHD1, DDIT4L, DDX23, DDX54, DDX6, DEFB118, DENND11, DENND5A, DERL3,
DGAT1, DHH, DHRS9, DIRAS1, DIS3, DISC1, DKK1, DMAC1, DMD, DMP1, DMTF1, DNAH5, DNAJB7, DNAJC16, DNAJC3, DNAL1, DNM2, DNM3, DNMBP, DNMT3A, DOCK7, DOK2, DOK6, DPH3, DPY19L3,
DR1, DRC8, DST, DTHD1, DUSP16, DUXA, DYNAP, DYNC1LI2, DYNC2LI1, E2F2, E2F3, EDA2R, EEPD1, EFHC1, EFNA5, EHD3, EHMT1, EID2, EIF2B2, EIF2S3, EIF4G2, EIF4H, EIF5, ELAVL3, ELK4,
ELL2, EMP2, ENAH, ENC1, ENPEP, ENTPD7, EPB41L4B, EPB41L5, EPCAM, EPM2AIP1, EPX, EREG, ERG, ERI1, ERMP1, ERO1B, ERV3-1, ETV1, ETV6, EXOC3L2, EXOSC1, EYA4, F2RL3, F5, FAABTP,
FAM107A, FAM110B, FAM13A, FAM167A, FAM171B, FAM199X, FAM20A, FAM3A, FAM3C, FAM53B, FAM53C, FAS, FAXC, FBLN5, FBLN7, FBP2, FBXL2, FBXO28, FBXO32, FBXO33, FBXO34, FBXW2, FCGR2B, FCRL2, FECH,
FFAR4, FGF11, FGF12, FGF9, FGFR1, FGFR1OP2, FHDC1, FHL5, FKBP10, FKBP5, FLOT1, FLRT2, FMN1, FMNL3, FNDC3B, FNTB, FOXK1, FOXN3, FPR3, FRMD4A, FRMPD4, FRY, FSD1L, FSTL1, FUS,
FXN, FXR1, FXYD3, FXYD6, GAB1, GAB3, GABPAP1, GABRA2, GABRA4, GABRP, GALNT13, GALNT15, GART, GAS7, GATA2, GBP6, GCC2, GCLM, GDAP2, GDPD1, GEN1, GGA1, GHR, GID8, GIMAP1,
GINS1, GK5, GLDN, GLI1, GLI2, GLI3, GLIS2, GLUL, GMNC, GNAT1, GNE, GNG12, GNG2, GNG4, GNL3L, GNPDA1, GNPTAB, GOLGA6B, GOLGA8A, GOLGA8B, GOPC, GORASP1, GPD1, GPD2, GPN1,
GPR160, GPR26, GPR65, GPRASP3, GPX8, GRHL2, GRIA1, GRIK3, GRIN2B, GRIN3A, GRIPAP1, GRM5, GRSF1, GRTP1, GSG1, GSG1L, GSKIP, GSN, GTPBP1, GTPBP10, GUCY1A1, GUCY2C, GZF1, H2AX, HACD4,
HAP1, HAPLN3, HAPSTR1, HARBI1, HCAR1, HCN3, HDAC8, HDAC9, HECTD2, HEG1, HEMK2, HEPHL1, HES2, HFE, HGSNAT, HHIPL1, HID1, HIKESHI, HILPDA, HIPK1, HIPK2, HIVEP1, HLA-B, HLA-C, HLCS,
HMGA2, HMGB3, HMGCS2, HMGXB4, HNRNPA0, HNRNPU, HOXA11, HOXC4, HOXC8, HPSE2, HS3ST2, HS3ST3B1, HSD3B7, HSPA6, HSPB3, HSPB7, HYAL1, HYCC1, HYCC2, IBA57, ICE1, ICE2, ICOSLG, ID1, IFFO2,
IFNA2, IFNA8, IFNG, IFT70A, IKBIP, IKZF1, IL12B, IL1R1, IL1RAP, IL1RN, IL2RA, IL36RN, IL4R, IL6, IL6R, IL6ST, ILDR2, IMPG2, ING3, ING5, INO80D, IPO11, IPPK, IQCC, IQGAP1,
IREB2, IRF3, IRF4, IRF8, IRGQ, IRS1, ISCU, ITGAX, ITGB1, ITGB3, ITGB5, ITIH5, ITPK1, JAG1, JAGN1, JMJD4, JMY, JPH2, KANK2, KBTBD2, KBTBD6, KBTBD8, KCMF1, KCND2, KCNIP2,
KCNJ15, KCNJ16, KCNJ5-AS1, KCNN3, KCNT2, KCP, KCTD11, KDELR2, KDM4E, KIAA0040, KIAA1143, KIAA1549, KIF11, KIF21A, KLB, KLF17, KLF8, KLHDC7B, KLHL1, KLHL24, KLHL25, KLHL9, KLRC4-KLRK1, KLRG1, KLRK1,
KNCN, KNG1, KPNA4, KPNA6, KREMEN1, KRI1, KRT1, KRT38, KSR2, LAMA4, LAMTOR3, LANCL3, LARP1, LAT2, LATS2, LCOR, LDLR, LDLRAD4, LDOC1, LEF1, LENG8, LGI3, LGSN, LHFPL3, LHFPL6,
LIFR, LIG3, LILRA6, LILRB3, LIMS1, LINC02693, LINC02694, LINC02872, LINC03040, LMBR1, LMLN, LMO3, LMO4, LMTK2, LONP2, LPA, LPGAT1, LRATD1, LRATD2, LRP2, LRP8, LRRC15, LRRC27, LRRC58, LRRC59,
LRRC8B, LRRC8C, LRRCC1, LRRFIP1, LRRTM3, LRTM2, LSAMP, LSMEM2, LTAP1, LUZP2, LYPD5, LYPLAL1, LYSMD3, LYVE1, LZTR1, MAFG, MAGEA5P, MAGOHB, MAMDC2, MAML1, MANEA, MANEAL, MAP10, MAP2K1, MAP2K3,
MAP3K1, MAP3K9, MAP4K5, MAPK1IP1L, MAPK9, MARCHF6, MARK1, MARVELD1, MATCAP2, MATR3, MAVS, MBD2, MBNL3, MCM6, MECP2, MED13, MED15, MEF2A, MEGF9, MFAP3L, MFSD11, MGLL, MICAL3, MICALL1, MICU3,
MIEF2, MIGA1, MINDY1, MITF, MKI67, MKLN1, MLLT10, MLX, MMAB, MON1B, MORC3, MOXD1, MPEG1, MPZL1, MR1, MRPL19, MRPL22, MRPL47, MRPS16, MRPS27, MRPS34, MS4A6A, MSI2, MSL1, MSRA,
MTFMT, MTFR1L, MTHFR, MTMR7, MTMR8, MTMR9, MTR, MTRF1L, MTRFR, MTUS1, MVD, MYCBP, MYCBP2, MYL2, MYLK3, MYLK4, MYO18A, MYO5A, MYOCD, MYRIP, N4BP1, NAA38, NALF1, NALF2, NANOS1,
NANP, NAP1L1, NAP1L2, NAPB, NAPEPLD, NATD1, NAV1, NBEA, NCAPH, NCDN, NDE1, NDFIP1, NDST1, NDST2, NDST3, NEBL, NEFL, NELFB, NEMP2, NETO2, NEUROD4, NF2, NFIA, NFIX, NFKBIE,
NFX1, NFYC, NHLRC4, NKIRAS2, NKPD1, NLGN4X, NLGN4Y, NLRC3, NME8, NOM1, NPAP1, NPHP3, NPNT, NPY2R, NR1I2, NR2E1, NRAS, NRG1, NSD1, NSD2, NSD3, NT5DC1, NT5DC3, NTM, NTRK2,
NTRK3, NUCKS1, NUDCD3, NUDT16, NUFIP2, NUMB, NUP93, NUS1, NUSAP1, NUTM2D, NUTM2G, NXF1, NXPE1, NXPH3, OBSL1, ODF2L, ODR4, OLIG1, ONECUT2, OPA3, OPALIN, OPCML, OPHN1, OPRK1, OR2H1,
OR52K2, ORAI2, ORC2, OSBPL7, OSBPL9, OSMR, OTULIN, P2RY8, PABIR2, PAG1, PAK1, PALLD, PAPOLA, PAPOLB, PAQR3, PAQR5, PARD6B, PARL, PARM1, PATE4, PATJ, PAX6, PBDC1, PBRM1, PBX4,
PBXIP1, PCARE, PCDH15, PCDH7, PCDH9, PDC, PDCD11, PDCD6IP, PDE10A, PDE2A, PDE4C, PDE4DIP, PDGFC, PDGFD, PDGFRB, PDS5A, PDS5B, PDZD2, PEG10, PELI3, PFKFB2, PGBD5, PGK1, PGM3, PGPEP1,
PGR, PHF14, PHF6, PHKG2, PHRF1, PICALM, PIGK, PIK3C2G, PIK3R3, PIRT, PKIB, PKP2, PLA2G3, PLAUR, PLCXD1, PLEKHA2, PLEKHA5, PLEKHA8, PLEKHB2, PLEKHO2, PLG, PLIN1, PLPBP, PLPP3, PLXDC1,
PLXNA1, PLXNA2, PLXNA4, PM20D2, PML, PMP2, PNPO, PODNL1, POLH, POLI, POLR1E, POLR3F, POT1, POTEC, POTEM, PPARD, PPFIA4, PPIE, PPM1A, PPP1R12A, PPP1R12B, PPP1R3A, PPP1R3C, PPP1R9A, PPP2R1B,
PPP2R2A, PPP2R3A, PPP6C, PPTC7, PREB, PRICKLE1, PRKAA2, PRKAB1, PRKAG3, PRKCA, PRLR, PRMT6, PRMT8, PROSER2, PRPF40A, PRR11, PRR14L, PRRC2C, PRRG4, PRRT1, PRSS16, PRSS8, PRTG, PSD2, PSMD9,
PSORS1C2, PTBP3, PTCD3, PTEN, PTGER4, PTGS2, PTK2B, PTP4A2, PTPRD, PTPRJ, PTPRN2, PTPRT, PURB, PVR, PXT1, PYROXD1, RAB10, RAB11A, RAB11FIP1, RAB20, RAB27B, RAB35, RAB36, RAB3IP, RAB8B,
RABIF, RAI1, RALA, RALB, RAP2A, RAP2B, RAPGEF2, RAPGEFL1, RASA1, RASD2, RASGRP3, RASL10A, RASSF2, RASSF3, RASSF6, RASSF8, RBAK, RBBP9, RBFA, RBFOX1, RBM11, RBM3, RBM33, RBMS2, RBMS3,
RBSN, RC3H1, RCBTB1, RCE1, RCOR1, RCSD1, RD3, RDH13, RDH16, RDX, REG4, RELN, RFC1, RGPD4, RGPD5, RGPD6, RGPD8, RGS4, RGS5, RGS6, RIC3, RILPL2, RIMKLB, RIOK2, RIPK4,
RLIM, RMND5A, RNASEH2B, RND2, RNF112, RNF115, RNF125, RNF144B, RNF150, RNF170, RNF20, RNF213, RNF224, RNLS, ROGDI, RPAP3, RPGRIP1L, RPH3A, RPH3AL, RPL28, RPL7L1, RPP38-DT, RPS27L, RPS6KA3, RPS6KB1,
RPTN, RRP15, RRP7A, RRP9, RS1, RSAD2, RSPO1, RSPO2, RTCA, RTN3, RUNX1T1, RUNX2, RUNX3, RWDD1, S100A11P1, S100A7A, S1PR1, SAA2, SAE1, SAFB, SAMD9, SANBR, SATB1, SAYSD1, SBNO1,
SCAI, SCML1, SCML2, SCRN1, SDS, SEC14L3, SEC23A, SEC61A2, SEC62, SEC63, SECTM1, SELE, SELPLG, SEMA4C, SEMA4F, SEPSECS, SEPTIN8, SERPINB8, SERPINB9, SESTD1, SET, SFRP4, SFXN5, SGCD, SGMS1,
SGTB, SH2D4B, SH2D7, SH3BGR, SH3BGRL, SH3PXD2B, SH3RF1, SH3TC2, SHANK2, SHC3, SHC4, SHOC2, SHROOM3, SHTN1, SIGLEC9, SIGMAR1, SIKE1, SIM1, SIRT3, SIX4, SKA2, SKIC3, SLC10A7, SLC13A1, SLC13A5,
SLC16A10, SLC19A3, SLC24A2, SLC25A46, SLC27A4, SLC28A3, SLC2A1, SLC2A10, SLC2A13, SLC30A2, SLC30A7, SLC31A1, SLC35B4, SLC35E2B, SLC35F2, SLC36A1, SLC38A1, SLC39A10, SLC40A1, SLC46A1, SLC5A3, SLC5A7, SLC6A20, SLC6A7, SLC71A2,
SLC7A11, SLC7A14, SLC7A6, SLC7A8, SLC9A9, SLC9C1, SLCO1A2, SLCO2B1, SLCO3A1, SLFN5, SLITRK2, SLITRK4, SLK, SMAD4, SMAGP, SMARCA5, SMC1A, SMCO1, SMCO3, SMG1, SMIM43, SMU1, SMURF1, SNAP25, SNED1,
SNRK, SNRNP48, SNTB2, SNX22, SNX24, SNX27, SORD, SOX14, SP140, SPAG1, SPAG16, SPART, SPATA17, SPECC1, SPHK1, SPIN1, SPN, SPOPL, SPRR1B, SPRTN, SPRY4, SPSB2, SPTBN1, SPTLC2, SRC,
SRD5A1, SREK1, SREK1IP1, SRP9, SRPK1, SRSF4, SS18L1, SSH2, SSMEM1, SSNA1, SSPN, SSR1, SSTR2, ST18, ST3GAL2, ST6GAL2, ST8SIA1, ST8SIA2, ST8SIA5, STAC, STARD7, STBD1, STIMATE, STK31, STMN1,
STN1, STRA6, STX2, STX3, STXBP1, STXBP4, STXBP5, STXBP5L, STYX, SUDS3, SUV39H2, SYNJ2, SYNPO2, SYNRG, SYT11, SYT12, SYT15, SYTL5, SYVN1, TAF4, TAF8, TAL1, TANC2, TAPT1, TARDBP,
TBC1D13, TBX1, TC2N, TCEANC2, TCF21, TCF4, TCN2, TCP10L, TDG, TDRD1, TENT5A, TENT5C, TERF2, TESMIN, TEX19, TEX22, TEX38, TFCP2L1, TFDP1, TGFBI, TGFBR1, TGFBR2, TGM7, TGOLN2, THBD,
THRB, THUMPD1, TIFA, TIMM8A, TJP1, TLCD5, TLL2, TM6SF2, TMBIM1, TMEM107, TMEM128, TMEM14EP, TMEM170B, TMEM177, TMEM185B, TMEM209, TMEM215, TMEM217, TMEM231, TMEM236, TMEM243, TMEM245, TMEM26, TMEM52B, TMEM59,
TMEM63C, TMEM64, TMLHE, TMOD1, TMPRSS11BNL, TMSB15A, TMTC1, TMTC2, TNFRSF19, TNFRSF1B, TNFRSF9, TNFSF11, TNFSF15, TNFSF4, TNIP2, TNIP3, TNKS2, TNRC18, TNRC6B, TOR1AIP2, TOX4, TP53RK, TPK1, TPM2, TPM3,
TRAM1, TRANK1, TRIB1, TRIB2, TRIM13, TRIM14, TRIM2, TRIM25, TRIM55, TRIM56, TRIM6, TRIM66, TRIM67, TRIM9, TRPA1, TRPC3, TRPM3, TRUB1, TRUB2, TSPAN14, TSPAN5, TTC23, TTC33, TUB, TVP23A,
TXNRD1, TYRP1, UAP1L1, UBA6, UBE2H, UBE2J1, UBE2L6, UBE2QL1, UBE2Z, UBE4A, UBIAD1, UBN2, UBR2, UBR4, UBXN8, UCP3, UGT1A1, UGT1A10, UGT1A3, UGT1A4, UGT1A5, UGT1A6, UGT1A7, UGT1A8, UGT1A9,
UGT2A3, UGT2B15, UGT2B17, UGT3A2, UNC119B, UNC5C, UNC5D, UQCC6, UQCRQ, URB2, USB1, USP1, USP45, USP49, USP9X, VAMP1, VAMP3, VANGL1, VAPB, VCF2, VEZF1, VPS26A, VPS37A, VSIG10L, VSIR,
VSX1, VSX2, WASF2, WBP2NL, WDFY2, WDFY3, WDHD1, WDR17, WDR33, WDR35, WIPI2, WNK1, WSCD1, WWC1, XDH, XIAP, XKR4, XPO4, YAP1, YOD1, YPEL1, YTHDC2, ZBED8, ZBTB1, ZBTB39,
ZBTB5, ZBTB7B, ZBTB7C, ZBTB8B, ZC3H12B, ZC3H12C, ZC3H6, ZCRB1, ZCWPW1, ZDBF2, ZDHHC3, ZDHHC9, ZFAND3, ZFHX3, ZFP3, ZFYVE28, ZKSCAN2, ZKSCAN5, ZKSCAN7, ZMIZ1, ZMYM4, ZNF100, ZNF177, ZNF180, ZNF185,
ZNF212, ZNF227, ZNF248, ZNF250, ZNF264, ZNF268, ZNF275, ZNF324, ZNF333, ZNF341, ZNF384, ZNF398, ZNF41, ZNF417, ZNF445, ZNF480, ZNF501, ZNF503, ZNF512, ZNF517, ZNF518A, ZNF519, ZNF548, ZNF556, ZNF557,
ZNF559, ZNF559-ZNF177, ZNF567, ZNF576, ZNF577, ZNF621, ZNF664, ZNF678, ZNF704, ZNF705A, ZNF737, ZNF776, ZNF780B, ZNF805, ZNRF3, ZSCAN30, ZSCAN9, ZXDC, ZYG11A, ZYG11B
